methylenetetrahydrofolate reductase deficiency pathway
Rattus norvegicus, Rat Genome Database Pathway Ontology annotations

A rather common condition resulting from alterations in folate metabolism and due to defects in methylenetetrahydrofolate reductase (MTHFR) gene.

Identifier: PW:0002343
Parent terms: is a homocystinuria pathway; is a muscle spasticity disorder pathway
Evidence codes: ISO sequence orthology

Genes annotated directly: ISO from SMPDB (19):
- Ahcy (adenosylhomocysteinase)
- Amd1 (adenosylmethionine decarboxylase 1)
- Bhmt (betaine-homocysteine S-methyltransferase)
- Cbs (cystathionine beta synthase)
- Chdh (choline dehydrogenase)
- Cth (cystathionine gamma-lyase)
- Dnmt1 (DNA methyltransferase 1)
- Il4i1 (interleukin 4 induced 1)
- Mars1 (methionyl-tRNA synthetase 1)
- Mat2a (methionine adenosyltransferase 2A)
- Mat2b (methionine adenosyltransferase 2 non-catalytic beta subunit)
- Msrb2 (methionine sulfoxide reductase B2)
- Msrb3 (methionine sulfoxide reductase B3)
- Mtap (methylthioadenosine phosphorylase)
- Mtfmt (mitochondrial methionyl-tRNA formyltransferase)
- Mthfr (methylenetetrahydrofolate reductase)
- Mtr (5-methyltetrahydrofolate-homocysteine methyltransferase)
- Shmt1 (serine hydroxymethyltransferase 1)
- Srm (spermidine synthase)
